Organism: Danio rerio
Source: Gene Ontology annotations
Aspect: biological process
Further genes annotated only to more specific terms: 1374
Evidence codes: IBA biological aspect of ancestor; IDA direct assay; IEA electronic annotation; ISS sequence or structural similarity

Genes annotated directly (6):
- arnt2 (aryl hydrocarbon receptor nuclear translocator 2): involved in, IDA PMID:11072074
- dusp22a (dual specificity phosphatase 22a): involved in, IBA; IEA
- dusp22b (dual specificity phosphatase 22b): involved in, IBA; IEA
- gab1 (GRB2 associated binding protein 1): involved in, IBA; IEA
- paqr7b (progestin and adipoQ receptor family member VII, b): acts upstream of or within, IDA PMID:16899559
- wnt11f2 (wnt 11, family member 2): involved in, ISS

Genes annotated directly: involved in, IEA (962):
abl2 abr ackr3a ackr4a ackr4b adgrg2a admp adora1a adora1b adora3a.1 adora3a.2 adorb1a adra1aa adra1ab adra1ba adra1d adrb2b adrb3a adrb3b afdna afdnb agtr1a agtr1b akap9 alkal1
alkal2b angptl8 ank1a ank1b ank2a ank2b ank3a ank3b ankdd1a ankdd1b ankfn1b apln aplnr2 arap1 arap1a arap2 arap3 arhgap11a arhgap12a arhgap12b arhgap15 arhgap17a arhgap17b arhgap18 arhgap19
arhgap20 arhgap20b arhgap21a arhgap21b arhgap22a arhgap22b arhgap23a arhgap23b arhgap24 arhgap25 arhgap27 arhgap27l arhgap29a arhgap29b arhgap30 arhgap31 arhgap32a arhgap32b arhgap33 arhgap35a arhgap35b arhgap36 arhgap39 arhgap40 arhgap42a
arhgap42b arhgap44a arhgap44b arhgap45a arhgap45b arhgap46b arhgap4b arhgap5 arhgap9 arr3a arr3b arrb2a avpr2aa avpr2ab avpr2b.1 bcr bdkrb1 bdkrb2 bmp10l braf c1qtnf12 c1qtnf2 c1qtnf9 c3ar1 calca
ccdc88aa ccdc88ab ccdc88b ccdc88c ccka cckar cckbra cckbrb ccn5 ccr10 ccr11.1 ccr12a ccr12b.1 ccr12b.2 ccr2 ccr6a ccr6b ccr8.1 ccr8.2 ccr9a ccr9b cd276 cd40lg celsr1a celsr3
chn2 chrm1a chrm2b chrm3a chrm3b chrm4a chrm4b chrm5a chrm5b chrnb1l cmklr1l1 cmklr2 cmklrl2 cobll1a cpxm2 cradd csf3a cul3a cul5a cul5b cxcr1 cxcr2 cxcr3.1 cxcr3.3 cxcr5
cysltr2a cysltr2b cysltr3 dapk1 dgkaa dgkab dgkb dgke dgkg dgkh dgki dgkza dgkzb diras1b diras2 dlc1 drd1a drd2l drd3 drd4-rs drd4a drd5a drd5b drd6b drd7
ecm1a ecm1b edaradd edn2 ednrab ednrba ednrbb egfl6 emilin1a epha6 f2r2.1 f2r2.2 f2rl1.1 f2rl1.2 f2rl2 fadd fam13a fam13b farp2 fas fgf11b fgf12a fgf12b fgf13a fgf13b
fgf1a fnbp1a fnbp1b fnbp1l fpr1 fshb gab2 galr1a galr1b galr2a gdf10b gdf5 gdnfa ghsra ghsrb gmip gna11a gna11b gna12b gna14a gna15.1 gna15.2 gna15.3 gna15.4 gnal2
gnaq gnas gnat2 gnaz gnb1a gnb2 gnb3a gnb3b gnb4a gnb4b gnb5a gnb5b gnrh3 gnrhr1 gnrhr3 gnrhr4 gpbar1 gphb5 gpr101 gpr132a gpr132b gpr135 gpr139 gpr142 gpr151
gpr153 gpr17 gpr171 gpr174 gpr176 gpr18 gpr184 gpr20 gpr22b gpr25 gpr26 gpr31 gpr34a gpr34b gpr34l gpr35.2 gpr35b gpr37a gpr37b gpr37l1a gpr37l1b gpr39 gpr45 gpr52 gpr55a
gpr55bp gpr61 gpr61l gpr63 gpr65 gpr68 gpr75 gpr78a gpr78b gpr83 gpr84 grb10b grb14 grb7 grem1b grk3 grk4 grk5 grk5l grk6 grk7a grk7b grpr hamp hcar1-3
hcar2 hdr hhla2a.1 hhla2b.1 hhla2b.2 hrh2a hsh2d htr1aa htr1fa htr1fb htr2aa htr2ab htr2cl1 htr2cl2 htr4 htr5aa htr6 htr7a htr7b htr7c htr7d ifnu igf1 igf3 igldcp
il10 il11a il11b il17a/f1 il17a/f2 il17c il17d il1b il1rap il1rapl1a il1rapl1b il1rapl2 il1rl1 il1rl2 il20 im:7139070 inpp5b ins insb insl5b irak1 irak3 irak4 irs2a irs4a
irs4b izumo1 kazald3 kras lepa lepb lgals8a lgals8b lgals9l3 lhb lpar2b lpar4 lpar6b lrrk1 lrrk2 lta ltb4r2a ltb4r2b map3k7 mc2r mc3r mc5ra mc5rb mchr1a mchr1b
mchr2a mchr2b metrn metrnla metrnlb mfhas1 mlnr mmrn2a mrasa mrasb mtnr1ab muc5.2 myd88 myo10 myo10l3 myo9aa myo9ab myo9b myo9bl nampt1 nampt2 nbl1 nfkb1 nlk2 nmbr
nmur1a nmur1b nmur3 npbwr2a npbwr2b npffr1l3 npffr2a npy1r npy2r npy2rl npy8ar nradd nras ntsr1 ocrl odam ophn1 opn4xa opn4xb opn7a opn7b opn7d oprd1a oprk1 oprl1
oprm1 or109-6 or113-4 or137-8 or137-9 or21.49 or30bt1 or30bt3 or30bt5 or30bu1 or30bw1 or30bx1 or30by1 or30by2 or40a1 or41a1 or41a2 or41a3 or42a1 or42a2 or42a4 or42a5 or42a6 or42a7 or42a8
or42a9 or42b1 or42b2 or42c1 or42d1 or42d2 or42d3 or42e2 or42e3 or55a1 or55a2 or55a3 or55a4 or55c1 or55d1 or60a1 or61a1 or61b1 or61c1 or61c2 or61c3 or62a1 or62a2 or62a3 or62b1
or62b2 or62b3 or62b4 or62b5 or62c1 or62c2 or62c4 or62c5 or62c6 or63b1 or63b2 or63h1 or64a1 or64b1 or64b3 or64b4 or64c1 or64d1 or64e1 or64f1 or64g1 or64g2 or6at1 or70a11 or70a13
or70a14 or70a15 or70a16 or70a3 or70a4 or70a5 or70a7 or70a8 or70b1 or71aq1 or71aq2 or71ar1 or71as1 or71as2 or71at1 or80a1 or80a10 or80a11 or80a13 or80a2 or80a3 or80a4 or80a5 or80a6 or80a7
or80a8 or80a9 or90a1 or90b1 or90b2 or90d1 or90d2 or90d3 or90e2 or90g2 or90h1 or90h3 or90h4 or90j1 or91a1 or91a2 or92a1 or92a2 or92a3 or92a4 or92a7 or93a1 or93a2 or93a5 or93a6
or93a7 or93a8 or93a9 or94a1 or95a1 ora2 ora3.1 ora5 ora6 osgin2 oxgr1a.2 oxgr1a.3 p2ry1 p2ry11 p2ry13 p2ry2.1 p2ry2.2 p2ry2.3 p2ry6 p2ry8 parietopsin pcnt pde10a pde11a pde11al
pde1a pde1ca pde1cb pde2a pde3a pde3b pde4a pde4ba pde4bb pde4ca pde4cb pde4d pde5aa pde5ab pde6a pde6b pde7a pde8a pde8b pde9aa pde9ab pde9ac pdgfba pdgfd pgfa
pgfb pidd1 pik3r1 pik3r3b pkn1a pkn1b pkn2a pkn2b pkn3 plcb1 plcb1l plcb2 plcb3 plcb4a plcb4b plcd1b plcd3a plcd3b plcd4a plcd4b plce1 plch1 plch2a plch2b plcl1
plcl2 plcxd1.1 plcxd2 plekhh3 pparaa pparda ppp1r12a ppp1r12c ppp1r1b ppp1r1c ppp2r5a ppp2r5b ppp2r5ca prex2 prkcdb prkcq prlh2 ptafr ptger1c ptger2b ptger3 ptger4a ptger4b ptgfr ptgir
qrfprb rabep1 rabep2 radil radil2a radil2b raf1a raf1b ralgdsa ralgdsb rangap1b rap1ab rap1b rap2aa rap2ab rapgef2a rapgef2b rapgef6 raph1a raph1b rassf10a rassf10b rassf11 rassf5 rassf7a
rassf8a rassf9 rgl1 rgl2 rgl3a rgl3b rgs12a rgs12b rgs14a rgs14b rhol rhpn2 rin2a rin2b rin3 rln3b rps6kb1a rrh rsu1 rtkn2 rtkna rtknb rxfp1 rxfp2a rxfp2b
rxfp2l rxfp3.2a rxfp3.2b rxfp3.3a1 rxfp3.3a2 rxfp3.3a3 rxfp3.3b s1pr3a s1pr3b s1pr4 s1pr5a sarm1 sh2b2 sh2b3 sh3bp1 sh3bp2 shda shdb si:cabz01093077.1 si:ch1073-184j22.1 si:ch1073-416j23.1 si:ch211-106h11.3 si:ch211-112c15.8 si:ch211-119o8.4 si:ch211-132f19.7
si:ch211-132p1.2 si:ch211-137j23.9 si:ch211-139n6.11 si:ch211-171h4.6 si:ch211-202p1.5 si:ch211-207g17.3 si:ch211-210p4.6 si:ch211-213o11.11 si:ch211-231m23.4 si:ch211-238p8.31 si:ch211-238p8.35 si:ch211-247j9.1 si:ch211-260p9.3 si:ch73-160i9.1 si:ch73-160i9.2 si:ch73-160i9.3 si:ch73-226l13.2 si:ch73-90p23.1 si:dkey-100n23.5 si:dkey-117a8.1 si:dkey-11e23.9 si:dkey-152b24.6 si:dkey-152b24.7 si:dkey-15j16.3 si:dkey-163m14.2
si:dkey-163m14.6 si:dkey-165a24.9 si:dkey-172j4.3 si:dkey-175g6.2 si:dkey-192g7.3 si:dkey-206f10.1 si:dkey-211g8.1 si:dkey-211g8.6 si:dkey-211g8.9 si:dkey-216e24.9 si:dkey-219c10.4 si:dkey-219e20.2 si:dkey-237h12.3 si:dkey-23c22.9 si:dkey-246e3.4 si:dkey-247m21.3 si:dkey-266f7.9 si:dkey-33c9.6 si:dkey-3k24.8 si:dkey-42l23.2 si:dkey-42l23.4 si:dkey-42l23.5 si:dkey-42l23.7 si:dkey-63b1.1 si:dkey-6n21.13
si:dkey-83h2.2 si:dkey-91m11.5 si:dkey-92k1.9 si:dkey-96n2.3 si:dkey-9i23.8 si:dkeyp-23e4.3 si:dkeyp-77h1.4 si:dkeyp-97b10.3 smtlb snx17 snx27a spaw spx srgap1a srgap2 srgap3 sst1.1 sst1.2 sst5 sst6.1 sstr1a sstr1b sstr2a sstr2b sstr3a
sstr3b sstr5 stard13a stard13b stard8 stat1b stat2 stat3 stat4 stat5a stat5b stat6 stc2b stk3 stub1 syde2 taar10 taar10a taar10b taar10c taar10d taar12a taar12c taar12e taar12g
taar12h taar12i taar12j taar12m taar13b taar14a taar14b taar14d taar14e taar14f taar14g taar14h taar14i taar14j taar14l taar15 taar16f taar16g taar19a taar19b taar19c taar19d taar19e taar19g taar19h
taar19j taar19l taar19m taar19n taar19o taar19p taar19q taar19r taar19s taar19t taar19u taar1b taar20b taar20c1 taar20i taar20j taar20o taar20q taar20r taar20t taar20u taar20v taar20w tab1 tacr2
tafa3a tafa3b tafa4a tagapa tagapb tdgf1 tenm1 tenm2a tenm2b tenm3 tenm4 thoc1 thpo tiam1a tiam1b tiam2a tiam2b tifa tirap tlr18 tlr19.1 tlr2 tlr20.2 tlr20f tlr21
tlr22 tlr4al tlr4ba tlr4bb tlr5a tlr8a tlr8b tlr9 tmdd1 tmtopsb tnfrsf21 tnfrsfa tnfsf11 tnfsf13 tnfsf14b tnk2a tnk2b tp53bp2b tradd traf1 traf2a traf2b traf5 traf6 trhr2
trhra trhrb trip10a trip10b ttr ucn1 unc5a unc5ca unc5da unc5db uts2r1 uts2r3 uts2r4 uts2r5 valopb vav2 vav3a vegfab vegfba vgf vipb vtcn1 wu:fc50b12 xcr1a.1 xcr1b.1
xcr1b.3 zgc:153345 zgc:153759 zgc:158464 zgc:194202 zgc:194312 zgc:55558 zmp:0000000801 zmp:0000000936 zmp:0000001069 zmp:0000001084 zmp:0000001167

Genes annotated directly: involved in, IBA (152):
adgrl1.1, akap12a, akap12b, ca16b, camk1a, camk1gb, camkvb, card14, card9, caskin2a, cblc, cd2, cd58, cdc7, cdk6, cntnap1, cntnap3, cntnap5a, cntnap5b, cntnap5l, commd4, commd6, csnk1da, csnk1db, csnk1g1,
csnk1g2a, cspg4ba, dusp10, dusp16, dusp5, dusp7, dusp8b, fam3c, gab3, gldn, grapb, ilkap, krcp, lmbr1, lmbr1l, magi1b, magi2a, magi3a, magi3b, map3k10, map3k21, map3k9, mob2b, mvp, mylk3,
mylk4a, mylk4b, mylk5, ndrg1b, ndrg2, ndrg3a, npr3, nrxn1a, nrxn1b, nrxn3a, nrxn3b, olfm1a, olfm1b, olfm2a, olfm2b, olfm3b, olfm4.2, olfml2a, olfml2ba, olfml2bb, olfml3a, olfml3b, olmf4l1, ostf1, pdpn,
phkg1b, plpp1b, plpp3, plppr1, plppr2b, plppr3a, plppr3b, plppr4a, plppr4b, plppr5a, pnck, pomcb, ppm1f, ppm1g, ppm1lb, prkg1l, prkg2, prkg2l, ptpn5, ptpn9a, ptpra, ptprea, ptpreb, ptprfb, ptprua,
ptprub, ptprz1a, rasd2b, rhoaa, rhoab, rhobtb1, rhobtb2b, rhobtb4, rhocb, rhoh, rhoj, rhoub, ripk3, sack1c, sack1d, sack1e, sack1fa, sack1fb, sack1ga, sack1gb, sack1ha, sack1hb, si:ch211-132g1.4, si:ch211-133l11.10, si:ch211-170d8.8,
si:ch211-194m7.4, si:ch211-194m7.5, si:ch211-194m7.8, si:ch211-195b15.8, si:dkey-11f4.16, si:dkey-175m17.7, si:dkey-240h12.4, si:dkey-26c10.5, si:dkeyp-9d4.3, sla1b, stam2, tm2d2, tom1, tom1l2a, tspeara, tspearb, ttbk1a, ttbk2a, ttbk2b, vrk1, vrk2, ywhaba, ywhabb, ywhag1, ywhag2,
ywhaz, zmp:0000001301

Genes annotated directly: involved in, IEA; IBA (6):
- ccn1 (cellular communication network factor 1)
- ccn1l2 (cellular communication network factor 1, like 2)
- gkap1 (G kinase anchoring protein 1)
- rassf3 (Ras association domain family member 3)
- rassf4a (Ras association domain family member 4a)
- rassf6 (Ras association domain family member 6)

GO term: signal transduction
The cellular process in which a signal is conveyed to trigger a change in the activity or state of a cell. Signal transduction begins with reception of a signal (e.g. a ligand binding to a receptor or receptor activation by a stimulus such as light), or for signal transduction in the absence of ligand, signal-withdrawal or the activity of a constitutively active receptor. Signal transduction ends with regulation of a downstream cellular process, e.g. regulation of transcription or regulation of a metabolic process. Signal transduction covers signaling from receptors located on the surface of the cell and signaling via molecules located within the cell. For signaling between cells, signal transduction is restricted to events at and within the receiving cell.
Identifier: GO:0007165
Parent terms: is a cellular process; is a regulation of cellular process; part of cell communication; part of signaling; part of cellular response to stimulus
Child terms with annotated genes: immune response-regulating signaling pathway (56); cell surface receptor signaling pathway (744); G protein-coupled receptor signaling pathway (778); serotonin receptor signaling pathway (3); phototransduction (22); hormone-mediated signaling pathway (60); red or far-red light signaling pathway (1); neuronal signal transduction (4); intracellular signal transduction (737); signal transduction in absence of ligand (3); bile acid signaling pathway (1); sphingolipid mediated signaling pathway (12); apoptotic signaling pathway (52); postsynaptic signal transduction (19); granzyme-mediated programmed cell death signaling pathway (1); ligand-gated ion channel signaling pathway (28)
